indoprofen
Homo sapiens, DSigDB

Evidence: Therapeutic Target Database

Inhibitor (4):
- CXCR1 (C-X-C motif chemokine receptor 1)
- CXCR2 (C-X-C motif chemokine receptor 2)
- FABP1 (fatty acid binding protein 1)
- PTGS1 (prostaglandin-endoperoxide synthase 1)
